# TADA2A

Organism: Homo sapiens
Source: miEAA, miRTarBase mature

microRNAs (38):
- hsa-miR-892c-3p
- hsa-miR-579-3p
- hsa-miR-7110-3p
- hsa-miR-4727-5p
- hsa-miR-4659b-3p
- hsa-miR-4676-3p
- hsa-miR-5696
- hsa-miR-452-5p
- hsa-miR-302f
- hsa-miR-335-3p
- hsa-miR-6875-3p
- hsa-miR-4716-5p
- hsa-miR-3145-3p
- hsa-miR-873-3p
- hsa-miR-6515-3p
- hsa-miR-4769-3p
- hsa-miR-6817-5p
- hsa-miR-6873-3p
- hsa-miR-154-3p
- hsa-miR-664b-3p
- hsa-miR-487a-3p
- hsa-miR-1236-3p
- hsa-miR-197-3p
- hsa-miR-153-5p
- hsa-miR-6756-3p
- hsa-miR-511-5p
- hsa-miR-3127-3p
- hsa-miR-4684-5p
- hsa-miR-942-5p
- hsa-miR-188-5p
- hsa-miR-4711-3p
- hsa-miR-411-5p
- hsa-miR-6866-3p
- hsa-miR-541-5p
- hsa-miR-6817-3p
- hsa-miR-4659a-3p
- hsa-miR-6830-3p
- hsa-miR-6832-5p
